molybdopterin synthase complex
Drosophila melanogaster, Gene Ontology annotations

A heterotetrameric protein complex that catalyses sulfur transfer from the sulfur carrier subunit of molybdopterin synthase to precursor Z to synthesize molybdopterin as part of molybdopterin cofactor (Moco) biosynthesis. In E. coli the subunits are MoaE and MoaD; in human, MOCS2B and MOCS2A. Moco biosynthesis and its constituent molecules are evolutionarily conserved.

Identifier: GO:1990140
Synonyms: molybdopterin converting factor complex; MPT synthase complex
Parent terms: is a sulfurtransferase complex
Aspect: cellular component
Evidence codes: IEA electronic annotation; ISS sequence or structural similarity

Genes annotated directly (2):
- Mocs2B (Molybdenum cofactor synthesis 2B): part of, IEA; ISS
- Mocs2A (Molybdenum cofactor synthesis 2A): part of, ISS; IEA
